Organism: Homo sapiens
Source: ChEA3 tissue library, lymphatic
Content: genes co-expressed with the factor in samples of this tissue

Co-expressed genes (300):
MITF, CAST, RAP1A, ZNF25, ITGA10, LRRC24, RGS7BP, FAM149A, HMGN5, TMEM51, IFT54, SDCBP, XPNPEP2, COPS2, TACR1, CYBRD1, LCA5, FOLR2, LGI4, FAM13C, HFM1, EEIG2, EBF3, DNAAF11, CREG1,
GEM, ADGRB3, RAB2A, RP11-568K15.2, MKX, FKBP7, LIX1L, RNF112, WFDC1, OSMR, EFHB, RAB23, ANKRD31, MAP1LC3C, FGFBP3, TRPC1, RP11-10D7.5, OPN1LW, FAM9A, TRDN, LA16C-431H6.6, ARPIN, VN1R65P, MAP4K3, FNDC7,
RP11-101B14.1, RCAN2, EML5, TM9SF3, VIP, CR1L, ZFP37, MYOZ1, MAGOH3P, MTND5P25, AC125238.2, FUBP3, RP11-269G24.7, ZFYVE21, PCYT1B, PTPRO, OR4D10, RP11-769N21.2, CLEC4GP1, KRT8P23, RP11-382D8.3, RPL7P17, RP4-800M22.2, DPRXP4, RPL21P136,
RP11-330M2.3, KLHL13, FMO8P, ZFPM2, RAD51AP1P1, CTD-2613O8.1, RP3-425P12.4, RP11-55K22.2, NDUFB4P3, RP11-365D9.1, FCF1P7, RP11-597M17.3, RNF130, RP11-330L19.2, FXR2, RP11-568G11.5, RP11-101B14.4, RPS16, AC073476.1, FGF7, GOLGA2P4, IGKV7-3, RPL12P21, RSL24D1P11, CIRSR,
RP11-611O2.2, RP11-1060J15.3, AMPH, SNRPCP4, QRFP, KCNK2, RP11-326A13.3, SMR3B, SLC17A7, NT5C1B-RDH14, ZNF833P, ATP5PBP1, DCLK3, SLN, CTD-2218G20.1, CTB-179I1.2, NEK11, TUBB3P1, DLX5, BMPER, AC069542.1, MARK2P9, CHRDL1, CORO2B, AMD1P3,
COX6CP17, FBXO28, CROCCP5, MTCO3P44, LDB3, C7, RP11-820K3.4, HS3ST2, TRBV7-5, TMIGD3, MTND2P19, ABCA8, TMEM59, BNIP5, RNF19B, PLET1, CNRIP1, COL28A1, FNIP2, NEFM, FAIM2, TDRD7, BICC1, FRMPD4, RP11-292B8.2,
NOM1, PTPN12, RARRES2, EBF2, SSX6P, CYYR1, RCVRN, ISLR, AL590762.10, AC007919.19, AMPD1, ARMC9, RP4-744I24.4, IRX6, COX6B1P5, ZFP91-CNTF, UNC45B, CTHRC1, RP11-506B6.7, OR2D3, RP11-405L18.4, FAF2P1, CD81, DYNLL1P2, MTCO3P23,
ERC1, SFTPA1, MTCO1P4, RP11-349G13.1, YBX3, GAPDHP59, SLC22A2, MTCO1P6, PAM, PTPRN, SLC10A2, LRRC72, RPS3AP12, DDX11L8, RUSC2, RP11-662B19.1, PCDHGB9P, C7orf25, FAM229B, AIMP1, CH17-224D4.2, KCNQ4, LGI2, RPS27P16, NMNAT3,
RP11-330C7.4, S100A6, PKNOX1, PFN4, RP11-173A6.2, RP11-136I13.2, KCNJ9, RP11-587D21.1, PTPRA, AP1B1P1, PRDM5, FRG2C, ZPLD1, DPY19L2P5, NUPR1, IGHJ3, RP11-146E13.5, FTLP6, DEFB124, PDLIM1P4, RASGEF1C, SPRY2, RP11-17P16.2, FGF16, RP11-113K21.1,
AC008074.1, BCLAF1P1, MFGE8, FUZ, INMT-MINDY4, ZFP82, HECW1, TCEAL9, TH, RP11-231N9.1, CTD-2501B8.1, HSD3BP4, RGS11, RP11-541E12.1, COX7A1, SELP, ATN1, RASL10B, MMP19, AC008759.1, IGBP1P1, SYN1, RP3-366N23.4, ANGPTL7, KLHL30,
B3GNT4, METTL9, RP11-497J7.2, RP11-677N16.1, LA16C-60H5.7, SGSM1, ATP5PBP5, MYL2, IGHV1OR16-3, EPO, RPL13P6, RP11-162G10.1, LRRC17, C4orf17, RPL23AP55, CLU, RP11-730G20.2, IFT46, CNGB1, IL1RN, RP5-874C20.8, TNNT2, IGHV5-51, SNCG, RP11-389O22.5,
CFAP46, PALM2AKAP2, DZIP1, CRIP2, RP11-578F21.6, TEX26, MEIS3, PABPN1L, SERPINF1, OR5K2, ASIP, SPMIP6, MTND5P33, TRAV16, SLC44A1, ROBO3, HFE, RPL13P4, ANKRD30BP1, IGLV8-61, GRIK5, PDE1A, RP11-317B17.4, GARNL3, RNASE1

Transcription factor: ZNF662 (zinc finger protein 662)
